Organism: Mus musculus
Source: Alliance of Genome Resources disease annotations
Evidence codes: IEA electronic annotation; TAS traceable author statement

Associated genes (3):
- Slc4a7 (solute carrier family 4, sodium bicarbonate cotransporter, member 7): implicated, TAS (Slc4a7<tm1Krtz>) PMID:12808454
- Pdzd7 (PDZ domain containing 7): implicated via orthology, IEA based on PDZD7 (Hsa)
- Adgrv1 (adhesion G protein-coupled receptor V1): implicated, TAS (Adgrv1<tm1Pwh>) PMID:16775142; TAS (Adgrv1<m1>) PMID:29961073; TAS (Adgrv1<tm1Msat>) PMID:17567809 | implicated via orthology, IEA based on ADGRV1 (Hsa)

Disease: Usher syndrome type 2C
An Usher syndrome type 2 that has material basis in homozygous or compound heterozygous mutation in the ADGRV1 gene on chromosome 5q14.
Identifier: DOID:0110839
Synonyms: USH2C; Usher syndrome IIC; Usher Syndrome, Type IIC
Parent terms: is a digenic disease; is a Usher syndrome type 2
